microRNA set: FLG2
Species: Homo sapiens
Database: miEAA, miRTarBase mature

microRNAs (23):
- hsa-miR-1178-3p
- hsa-miR-122-5p
- hsa-miR-143-5p
- hsa-miR-3135b
- hsa-miR-335-5p
- hsa-miR-3652
- hsa-miR-3934-3p
- hsa-miR-4264
- hsa-miR-4430
- hsa-miR-4466
- hsa-miR-4494
- hsa-miR-4499
- hsa-miR-4513
- hsa-miR-4704-3p
- hsa-miR-4725-5p
- hsa-miR-4750-3p
- hsa-miR-500b-3p
- hsa-miR-504-3p
- hsa-miR-5698
- hsa-miR-6499-3p
- hsa-miR-675-5p
- hsa-miR-6855-3p
- hsa-miR-6879-3p
